Organism: Mus musculus
Source: Alliance of Genome Resources disease annotations
Evidence codes: IEA electronic annotation

Associated genes (1):
- Raf1 (Raf1 proto-oncogene, serine/threonine kinase): implicated via orthology, IEA based on RAF1 (Hsa)

Disease: Noonan syndrome with multiple lentigines 2
A Noonan syndrome with multiple lentigines that has material basis in heterozygous mutation in the RAF1 gene on chromosome 3p25.
Identifier: DOID:0080549
Synonyms: LEOPARD syndrome 2; LPRD2
Parent terms: is a Noonan syndrome with multiple lentigines
